Organism: Homo sapiens
Source: Harmonizome dataset GO Biological Process Annotations 2015
Set type: biological process

Genes (12):
- ARID4A (AT-rich interaction domain 4A)
- ARID4B (AT-rich interaction domain 4B)
- BAZ2A (bromodomain adjacent to zinc finger domain 2A)
- EHMT1 (euchromatic histone lysine methyltransferase 1)
- EHMT2 (euchromatic histone lysine methyltransferase 2)
- KDM3A (lysine demethylase 3A)
- PRDM5 (PR/SET domain 5)
- PRDM8 (PR/SET domain 8)
- SETDB1 (SET domain bifurcated histone lysine methyltransferase 1)
- SETDB2 (SET domain bifurcated histone lysine methyltransferase 2)
- SUV39H1 (SUV39H1 histone lysine methyltransferase)
- SUV39H2 (SUV39H2 histone lysine methyltransferase)

Gene list: histone h3-k9 methylation
The modification of histone H3 by addition of a methyl group to lysine at position 9 of the histone. (Gene Ontology, GO_0051567)
Link: http://amigo.geneontology.org/amigo/term/GO:0051567
